Organism: Mus musculus
Source: RegNetwork

Targets (152):
Magee2 Mamstr Acaa2 Gpd2 Cstdc1 Adcy5 Eif4ebp2 Nrbp1 Tppp3 Defb20 Vldlr Prx Cdx2 Lypd3 Ccndbp1 Atxn1l Ube3c Ntan1 Dnajb11 Edn2 Kcnj11 Gnb1l Mobp Timeless Nfat5
Tbc1d13 Mup3 Phf20 Trrap Celf1 Psen2 Arid1b Phtf1 Col12a1 Frmd4a Ddrgk1 Fhip2b Fam89b Prl2b1 Abca2 Cd209e Vamp2 Fkbp8 Meox2 Dab2 Arhgap44 Srsf4 Egln1 Lgr6 Phf20l1
Brk1 Daxx Srgap2 Pramel26 Cxxc5 Gstp1 Asb8 Gm10488 Gm5935 Ephb1 Zfp592 Elk1 Scin Tspan18 Aifm3 Tceanc2 Calb2 Phka1 Arfgef2 Phf23 Melk Mrps23 Mab21l1 Rprm Dscam
Wee1 Rnf4 Cnn3 Ap2m1 C2cd2l Socs3 Aldoc Jph4 Rbmx Ap3m2 Amigo1 Slc38a1 Hip1 Blcap Rad54l2 Omg Nnat Srf Sys1 Abhd12 Elavl3 Tnfsf13b Mup4 Lpcat4 Tuft1
Prdm13 Gpr162 Zfp512 Nebl R3hdm2 Ppp1r1b Nf1 Pdzd2 Kat6b Slc35f1 Scamp1 Notch2 Camta2 Lrrn2 Pamr1 Foxk1 Chd4 Apc Zdhhc9 Got1 Dhrs1 Fut1 Leng8 Dmrtc2 BC032203
Col22a1 Top2b Ptma Pogz Chsy1 Lmod1 Acsl6 Ubap2l Ca7 Agbl5 Ntaq1 Mif4gd Tspan33 Dync1i1 Arhgef12 Rcl1 Ttll13 Myom2 Fam110a Sh3gl3 Sytl4 Ctdspl2 Npas3 Cyb561d1 Gpr101
Vps37d Gm5168

Regulator: mmu-miR-483-5p
